Cell type: Lymphocyte cells, Blood
Species: Mus musculus
Database: singleCellBase
Subtypes: ILC1; ILC2; ILC3; Lymphoid progenitors; Innate lymphoid cells (ILCs); Lymphocytes
Papers: The neuropeptide NMU amplifies ILC2-driven allergic lung inflammation | A single cell hematopoietic landscape resolves eight lineage trajectories and defects in Kit mutant Mouse | Single-cell transcriptome reveals the novel role of T-bet in suppressing the immature NK gene signature | Two Aldehyde Clearance Systems Are Essential to Prevent Lethal Formaldehyde Accumulation in Mouse and Humans
Tissue: Blood

Markers, PMID 28902842 (20):
- Ccl5 (C-C motif chemokine ligand 5)
- Ncr1 (natural cytotoxicity triggering receptor 1)
- Il13 (interleukin 13)
- Ifng (interferon gamma)
- Gata3 (GATA binding protein 3)
- Lfng (LFNG O-fucosylpeptide 3-beta-N-acetylglucosaminyltransferase)
- Ccl3 (C-C motif chemokine ligand 3)
- Il21r (interleukin 21 receptor)
- Eomes (eomesodermin)
- Cxcr3 (C-X-C motif chemokine receptor 3)
- Ccl4 (C-C motif chemokine ligand 4)
- Il12rb1 (interleukin 12 receptor, beta 1)
- Ahr (aryl-hydrocarbon receptor)
- Il5 (interleukin 5)
- Il15r
- Rorc (RAR-related orphan receptor gamma)
- Il1l1
- Il7a
- Il23r (interleukin 23 receptor)
- Tbx21 (T-box 21)

Markers, PMID 28902842 (23):
- Ahr (aryl-hydrocarbon receptor)
- Areg (amphiregulin)
- Ccl1 (C-C motif chemokine ligand 1)
- Ccl5 (C-C motif chemokine ligand 5)
- Csf2 (colony stimulating factor 2 (granulocyte-macrophage))
- Cxcl2 (C-X-C motif chemokine ligand 2)
- Gata3 (GATA binding protein 3)
- Il12rb1 (interleukin 12 receptor, beta 1)
- Il13 (interleukin 13)
- Il17rb (interleukin 17 receptor B)
- Il1l1
- Il1rl1 (interleukin 1 receptor-like 1)
- Il23r (interleukin 23 receptor)
- Il4 (interleukin 4)
- Il5 (interleukin 5)
- Il7a
- Il9 (interleukin 9)
- Il9r (interleukin 9 receptor)
- Klrg1 (killer cell lectin-like receptor subfamily G, member 1)
- Lfng (LFNG O-fucosylpeptide 3-beta-N-acetylglucosaminyltransferase)
- Lmo4 (LIM domain only 4)
- Rorc (RAR-related orphan receptor gamma)
- Tbx21 (T-box 21)

Markers, PMID 28902842 (21):
- Lfng (LFNG O-fucosylpeptide 3-beta-N-acetylglucosaminyltransferase)
- Ccr6 (C-C motif chemokine receptor 6)
- Il17f (interleukin 17F)
- Il22 (interleukin 22)
- Il23r (interleukin 23 receptor)
- Il7a
- Tcf7 (transcription factor 7, T cell specific)
- Il1r1 (interleukin 1 receptor, type I)
- Gata3 (GATA binding protein 3)
- Il17a (interleukin 17A)
- Cxcr5 (C-X-C motif chemokine receptor 5)
- Tbx21 (T-box 21)
- Il13 (interleukin 13)
- Ncr1 (natural cytotoxicity triggering receptor 1)
- Ccl5 (C-C motif chemokine ligand 5)
- Rorc (RAR-related orphan receptor gamma)
- Batf3 (basic leucine zipper transcription factor, ATF-like 3)
- Il12rb1 (interleukin 12 receptor, beta 1)
- Il1l1
- Il5 (interleukin 5)
- Ahr (aryl-hydrocarbon receptor)

Markers, PMID 29588278 (3):
- Dntt (deoxynucleotidyltransferase, terminal)
- Flt3 (FMS-like tyrosine kinase 3)
- Rag2 (recombination activating gene 2)

Markers, PMID 32406817 (3):
Tmem176b, Tmem176a, Cxcr6

Markers, PMID 33147438 (2):
Dntt, Flt3
